ZNF638 (Homo sapiens): relations recorded in MSigDB transcription factor motif sets

ZNF638 has its expression controlled by ATF2; MEIS1; NFIL3; NRF1; SP1; YY1.